# Long hematopoietin receptor, Gp130 family 2, conserved site

Organism: Homo sapiens
Source: Harmonizome dataset InterPro Predicted Protein Domain Annotations
Set type: protein domain
Association: protein-protein domain associations by sequence similarity to domain signatures
Measurement: association by computational motif search

Genes (7):
- CSF3R (colony stimulating factor 3 receptor)
- IL12RB1 (interleukin 12 receptor subunit beta 1)
- IL12RB2 (interleukin 12 receptor subunit beta 2)
- IL6ST (interleukin 6 cytokine family signal transducer)
- LEPR (leptin receptor)
- LIFR (LIF receptor subunit alpha)
- OSMR (oncostatin M receptor)

Link: https://www.ebi.ac.uk/interpro/entry/IPR003529
